proton-transporting v-type atpase, v1 domain
Homo sapiens, Harmonizome dataset GO Cellular Component Annotations

A protein complex that forms part of a proton-transporting V-type ATPase and catalyzes ATP hydrolysis. The V1 complex consists of: (1) a globular headpiece with three alternating copies of subunits A and B that form a ring, (2) a central rotational stalk composed of single copies of subunits D and F, and (3) a peripheral stalk made of subunits C, E, G and H. Subunits A and B mediate the hydrolysis of ATP at three reaction sites associated with subunit A. (Gene Ontology, GO_0033180)

Link: http://amigo.geneontology.org/amigo/term/GO:0033180
Set type: cellular component
Association: gene-cellular component associations from curated gene annotations
Measurement: association by literature curation

Genes (9):
ATP6AP1, ATP6AP1L, ATP6V1A, ATP6V1B1, ATP6V1B2, ATP6V1C1, ATP6V1C2, ATP6V1F, ATP6V1H
